Set: GOBP_POSITIVE_REGULATION_OF_STRIATED_MUSCLE_CELL_DIFFERENTIATION
Species: Homo sapiens
Database: MSigDB 2026.2.Hs, GO biological process
Description: positive regulation of striated muscle cell differentiation
Exact source: GO:0051155

Members (44):
- ACTN3 (actinin alpha 3)
- AKAP6 (A-kinase anchoring protein 6)
- ARRB2 (arrestin beta 2)
- ATP11A (ATPase phospholipid transporting 11A)
- BMP10 (bone morphogenetic protein 10)
- BMP4 (bone morphogenetic protein 4)
- CYP26B1 (cytochrome P450 family 26 subfamily B member 1)
- EDN1 (endothelin 1)
- EFNB2 (ephrin B2)
- GSK3B (glycogen synthase kinase 3 beta)
- IGF1 (insulin like growth factor 1)
- KAT2A (lysine acetyltransferase 2A)
- LMOD3 (leiomodin 3)
- MAML1 (mastermind like transcriptional coactivator 1)
- MAPK14 (mitogen-activated protein kinase 14)
- MEF2C (myocyte enhancer factor 2C)
- MESP1 (mesoderm posterior bHLH transcription factor 1)
- MIR1-1 (microRNA 1-1)
- MIR133A1 (microRNA 133a-1)
- MIR133B (microRNA 133b)
- MIR199A1 (microRNA 199a-1)
- MIR19A (microRNA 19a)
- MIR19B1 (microRNA 19b-1)
- MIR204 (microRNA 204)
- MIR206 (microRNA 206)
- MIR208A (microRNA 208a)
- MIR499A (microRNA 499a)
- MMP14 (matrix metallopeptidase 14)
- MYF5 (myogenic factor 5)
- MYF6 (myogenic factor 6)
- MYLK3 (myosin light chain kinase 3)
- MYOCD (myocardin)
- MYOD1 (myogenic differentiation 1)
- MYOG (myogenin)
- NRG1 (neuregulin 1)
- PIEZO1 (piezo type mechanosensitive ion channel component 1 (Er blood group))
- PRKD1 (protein kinase D1)
- PROX1 (prospero homeobox 1)
- RBM24 (RNA binding motif protein 24)
- SHOX2 (SHOX homeobox 2)
- SMYD1 (SET and MYND domain containing 1)
- TBX1 (T-box transcription factor 1)
- TGFB1 (transforming growth factor beta 1)
- WNT3A (Wnt family member 3A)
